Organism: Macaca mulatta
Source: Gene Ontology annotations
Aspect: biological process
Evidence codes: IEA electronic annotation

Genes annotated directly: involved in, IEA (8):
PTN, RBM24, SIRT6, TCF15, NUDT21, HOXB4, SP7, MTCH2

Further genes annotated to more specific terms (9):
DHX36, FOXC1, LTBP3, NR6A1, SOX5, SOX6, SOX9, TBX5, TGFB2

GO term: positive regulation of stem cell differentiation
Any process that activates or increases the frequency, rate or extent of stem cell differentiation.
Identifier: GO:2000738
Parent terms: is a positive regulation of cell differentiation; is a regulation of stem cell differentiation
Regulates: positively regulates stem cell differentiation
Child terms with annotated genes: positive regulation of cardioblast differentiation (3); positive regulation of hematopoietic stem cell differentiation (1); positive regulation of mesenchymal stem cell differentiation (5)
